microRNA set: negative regulation of cysteine-type endopeptidase activity involved in apoptotic process (GO:0043154)
Species: Rattus norvegicus
Database: miEAA, GO Annotations indirect mature

microRNAs (13):
- rno-miR-1-3p
- rno-miR-135a-5p
- rno-miR-146a-5p
- rno-miR-146b-5p
- rno-miR-150-5p
- rno-miR-181a-5p
- rno-miR-203a-3p
- rno-miR-206-3p
- rno-miR-290
- rno-miR-29a-3p
- rno-miR-29b-3p
- rno-miR-320-3p
- rno-miR-7a-5p
